Organism: Homo sapiens
Source: MSigDB 2026.2.Hs, GO biological process

Members (28):
FOXP3 LYN AIRE ZBTB16 BTLA HLA-B PSG9 HAVCR2 PRDM16 PHLPP1 ZBTB46 ICOS TNFRSF14 HMGB1 FOXJ1 TGFBR2 HLA-E IL2RA ACOD1 IRAK3 TNFAIP3 LGALS9 LILRB2 HLA-G CLC
LILRB4 RORC NR5A2

Gene set: GOBP_TOLERANCE_INDUCTION
tolerance induction
Exact source: GO:0002507
